modified amino acid binding
Homo sapiens, Harmonizome dataset GO Molecular Function Annotations 2015

Interacting selectively and non-covalently with a modified amino acid. (Gene Ontology, GO_0072341)

Link: http://amigo.geneontology.org/amigo/term/GO:0072341
Set type: molecular function

Genes (49):
ANXA9 AXL CAVIN2 CD300A CPNE1 CPNE6 CPS1 DPEP1 FCHO2 FOLR1 FOLR2 FOLR3 FTCD GAS6 GNMT GPR143 GPX1 GPX4 GSS GSTM1 GSTM2 GSTM3 GSTM4 IZUMO1R JPH2
LANCL1 MARK1 MFGE8 MGST1 MMUT MTHFR NOX4 PLCD1 PRMT3 PTGES PTGES2 RS1 SCARB1 SCIN SESTD1 SLC19A1 SLC46A1 SYT1 SYT3 SYT4 SYTL2 THBS1 TRIM72 TYMS
